# Neointima

Organism: Rattus norvegicus
Source: Rat Genome Database disease ontology annotations
Evidence codes: IDA direct assay; IEP expression pattern; IMP mutant phenotype; ISO sequence orthology

The new and thickened layer of scar tissue that forms on a PROSTHESIS, or as a result of vessel injury especially following ANGIOPLASTY or stent placement.

Genes annotated directly (59):
- S1pr1 (sphingosine-1-phosphate receptor 1): ISO from CTD PMID:29609002
- Ptprc (protein tyrosine phosphatase, receptor type, C): treatment, IEP PMID:12377736
- Igf1 (insulin-like growth factor 1): ISO PMID:12791939
- Selp (selectin P): treatment, IMP PMID:12377736
- Gata2 (GATA binding protein 2): ISO from CTD PMID:28569748
- Becn1 (beclin 1): IMP PMID:25238224
- Nrg1 (neuregulin 1): IEP PMID:17438359
- Ece1 (endothelin converting enzyme 1): IEP PMID:8575076
- Ssh1 (slingshot protein phosphatase 1): IEP PMID:21868701
- Mmp9 (matrix metallopeptidase 9): ISO from CTD PMID:17964422 | treatment, IEP PMID:23344254
- Yy1 (YY1 transcription factor): treatment, IMP PMID:21030713
- Iqgap1 (IQ motif containing GTPase activating protein 1): ISO PMID:23657573
- Ptk2b (protein tyrosine kinase 2 beta): IMP PMID:22922962
- Nqo2 (N-ribosyldihydronicotinamide:quinone dehydrogenase 2): IMP PMID:22508052
- Clu (clusterin): ISO PMID:19696405; ISO PMID:20032585
- Spon2<em1Holi>: IMP PMID:25751394
- Agt (angiotensinogen): ISO from CTD PMID:19258495
- Pdgfrb (platelet derived growth factor receptor beta): treatment, IEP PMID:9323080
- Stim1 (stromal interaction molecule 1): ameliorates, IMP PMID:19107116
- Spon2 (spondin 2): IMP PMID:25751394; ISO PMID:25751394
- Epc1 (enhancer of polycomb 1): treatment, ISO PMID:22398275
- Tfpi (tissue factor pathway inhibitor): ISO PMID:10521388 | treatment, IEP PMID:22140576
- Myb (MYB proto-oncogene, transcription factor): treatment, IMP PMID:10438864
- Ager (advanced glycosylation end product-specific receptor): treatment, ISO PMID:24132651
- Pak1 (p21 (RAC1) activated kinase 1): IDA PMID:22922962; IMP PMID:19359598
- Senp1 (SUMO specific peptidase 1): ISO from CTD PMID:28569748
- Serpine1 (serpin family E member 1): ISO PMID:19574558 | treatment, IMP PMID:18091579
- Mir125a (microRNA 125a): treatment, IMP PMID:30156956
- F3 (coagulation factor III, tissue factor): treatment, IEP PMID:22140576
- Mir126b (microRNA 126b): ameliorates, IDA PMID:31964421
- Pdgfra (platelet derived growth factor receptor alpha): treatment, IEP PMID:9323080
- Poldip2 (DNA polymerase delta interacting protein 2): ISO PMID:30237457
- Parp1 (poly (ADP-ribose) polymerase 1): IMP PMID:15044192
- Cybb (cytochrome b-245 beta chain): treatment, IMP PMID:20485380
- Fgfr1 (Fibroblast growth factor receptor 1): IDA PMID:15072997
- Axl (Axl receptor tyrosine kinase): IEP PMID:9758639
- Anxa2 (annexin A2): ISO from CTD PMID:21204247
- Map3k5 (mitogen-activated protein kinase kinase kinase 5): treatment, IMP PMID:14638553
- Flt1 (Fms related receptor tyrosine kinase 1): IEP PMID:9400373 | treatment, IMP PMID:22814749
- Irf8 (interferon regulatory factor 8): ameliorates, ISO PMID:24248596
- Gas6 (growth arrest specific 6): IEP PMID:9758639
- Pdgfb (platelet derived growth factor subunit B): IEP PMID:8585266
- Pin1 (peptidylprolyl cis/trans isomerase, NIMA-interacting 1): ISO PMID:20307651
- Akt1 (AKT serine/threonine kinase 1): ISO PMID:25751394
- Atp2a2 (ATPase sarcoplasmic/endoplasmic reticulum Ca2+ transporting 2): treatment, ISO PMID:23535897
- Stat4 (signal transducer and activator of transcription 4): treatment, IDA PMID:16118253
- Mmp2 (matrix metallopeptidase 2): ISO from CTD PMID:17964422 | treatment, IEP PMID:23344254
- Drd4 (dopamine receptor D4): treatment, IDA PMID:24888351
- Klf5 (KLF transcription factor 5): IEP PMID:10417400; ISO from CTD PMID:16224062
- Pkn1 (protein kinase N1): ameliorates, IMP PMID:22893700
- Lgals3 (galectin 3): IEP PMID:9688561
- Fgf2 (fibroblast growth factor 2): IEP PMID:8808969
- Timm44 (translocase of inner mitochondrial membrane 44): treatment, ISO PMID:16186389
- Foxo4 (forkhead box O4): ISO PMID:16054032; ISO PMID:17242183
- Erbb4 (erb-b2 receptor tyrosine kinase 4): IEP PMID:17438359
- Carmn (cardiac mesoderm enhancer-associated non-coding RNA): ameliorates, IDA PMID:34694145 | exacerbates, ISO PMID:34694145
- Atp7a (ATPase copper transporting alpha): ISO from CTD PMID:20671235
- Hmox1 (heme oxygenase 1): treatment, IMP PMID:21804207
- Entpd1 (ectonucleoside triphosphate diphosphohydrolase 1): treatment, ISO PMID:18485080

Identifier: DOID:9002514
Synonyms: Neointima Formation; Neointimas
Parent terms: is a Pathologic Processes; is a Intimal Hyperplasia
